Organism: Homo sapiens
Source: Enrichr library Virus-Host PPI P-HIPSTer 2020
Set type: human proteins that interact, or are predicted to interact, with a virus or viral protein
Resource: http://phipster.org/

Genes (48):
SYVN1, SRC, VCAM1, YWHAH, BRCA1, YWHAZ, EZR, FASLG, FN1, STAT3, VARS1, FMNL1, ENAH, HSP90AA1, YWHAB, PFAS, LRRK2, EP300, CSNK2A1, DYNLL1, NPM1, SFN, LILRB1, YWHAG, DIAPH1,
CDK2, EVL, WASF1, CD8A, TRIB3, SRPK2, ARHGEF4, CTNNB1, MDM2, ATM, GRB2, ESR1, BAG3, TARS1, ELAVL1, YWHAE, MSN, B2M, U2AF2, YWHAQ, STAT1, BRD4, GSK3B

Gene list: Human papillomavirus type 115 early protein E2 (gene: E2)
